Set: hsa-miR-548an
Species: Homo sapiens
Database: Harmonizome dataset TargetScan Predicted Nonconserved microRNA Targets
Link: http://www.targetscan.org/cgi-bin/targetscan/vert_70/targetscan.cgi?mirg=hsa-miR-548an
Set type: microRNA
Association: target gene-microRNA associations predicted using nonconserved miRNA seed sequences
Measurement: association by computational motif search

Genes (506):
PDCD1LG2 SLCO1B3 IFNW1 RECQL ENPP2 EXOC2 COPZ1 HOMEZ CCDC144NL TBK1 C2orf80 NT5E PDCD2 IDO2 FCGR2A CCT8L2 FCGR2C APIP OSMR MLF1 PTPRA B3GNT2 FRMD6 GLUD2 GPATCH2L
FMOD RCN1 DHX9 TMEM62 NSUN4 AADACL4 PATL2 RNPC3 SPO11 GUCY1B1 CEP162 PCDHB4 ACP6 ADSS2 PDLIM5 XYLT1 VWA5A SERPINB2 HTATIP2 IRAG2 FHL2 TM2D2 TDRKH SACM1L TMEM209
IKBKB MAP3K7CL IL1RAP CLCA2 ORC6 IDS ATP5PB FERMT2 PCBD2 EXOC1 GARIN5B LRRN1 SH3D19 ARL6IP5 DBF4B PDE4D TSLIG3A TINAG ZNF77 CD69 KIAA0408 CPB2 TP53INP1 CLEC4D GATA3
GLUD1 FOXL2NB SOX17 POLR3B PAPSS2 PSEN2 BCLAF1 TMEM67 IQCE ZNF624 PAK5 GEMIN8 SCD URI1 SLC30A10 CARMIL1 AGMO FBXO47 PDCD10 TTC17 HLA-DQA1 SLC19A4P AR CDK4 IGSF5
XTBD1 BAG1 PRR15L TBX22 MTCL3 P2RY1 POP5 SMIM11 ARHGAP18 RIT2 MBNL3 MUC21 PRND IFI6 TP53TG3C TP53TG3B SURF1 REM2 STRN MAGOHB TIPRL SLITRK4 KRTAP4-2 RHOU NWD1
ASCC1 MS4A6A TP53TG3 SERPINB5 CBX3 NEK1 QRICH1 GOLGA4 CCDC121 FSIP1 RMDN1 RAB11A ITGB1 ARL13B SRPRA SELE ITGA6 ZNF705D BAIAP2L1 HNRNPU ZNF540 TNFSF11 RNF169 SPATC1L GDPD3
PRLHR AP1S1 VSIG10 INTS11 RFFL PICALM EMC2 HADH MTR PODN SERPINB9 KIAA0825 STX11 ANKFY1 RIPK4 ZNF107 CCDC148 FNIP1 RNF7 HRH1 ACTR2 GALNS RRAGA SETBP1 TNFSF13B
PAXBP1 WTAP DPY19L4 FUCA1 IMPA1 SEPHS1 ASCC3 COMMD5 ZNF558 FASTKD2 ARSD TMEM237 CYP3A4 EFS UACA HSPA12B HAUS6 HBS1L DLD OAS2 BIRC3 SERPINE2 EIF5B EML4 RPL31
GOLM2 SKAP1 ZIM3 KLHL2 PDCD5 PABIR2 LIAT1 CHSY3 SPECC1 SSB NUP98 CTLA4 H2BC12 CALB1 SLC22A16 PCDH10 HAUS2 ANKRD39 CHPF ZBED11 MVB12A PTGFR ECRG4 BCAP29 ZKSCAN1
DRC11 EXTL3 PKN2 DPP10 CA10 SPATA31D4 SPATA31D3 SYNJ2BP-COX16 CBY1 SCN7A COX16 ROR1 FPGT IL21R TMC5 IQCH PARP9 PHF8 SPAM1 CNNM1 LARP1B GALNT7 MTARC1 WARS2 NIN
CFAP300 TAF13 PRMT6 ZXDA TMEM87A NPL WDR6 IKZF4 ZNF418 CREBZF AZI2 UNG KIF18A TST BBS9 MCTP1 VPS13A OXTR TBC1D20 MECOM ATP6V1C1 MXI1 RASGRP4 SPIN2A PDZK1
RILPL2 MICAL2 MPL ZNF532 GABRA2 BEST1 UFM1 WDR49 PKHD1 SPIN2B MRPS25 SMC6 ELL2 CA5B SNX6 LRBA RIMOC1 SRI DST ERBB3 DUOX2 SLC26A2 PRIM2 GJA1 SMARCA5
MPPED2 METTL15 SOCS4 VSX1 CYRIA ARHGAP15 BAG2 PDXK HSPA2 ANGPTL5 ANKRD44 CDC42SE1 RAD21 SNRNP40 GCSAM ZFX MSL3 PCID2 PDGFD DCP1B RECK ALDH5A1 C2orf69 CXXC1 YAP1
MOCS3 C1orf115 OTUD1 BCL2L2-PABPN1 RXFP2 SACK1D GMCL1 NYAP2 GATA4 TAPBPL MIB1 WDR33 RRM2 SMIM19 ZFR2 STRAP BIK RNF103 UBXN10 FRAS1 LHX4 NRIP1 PIGN MTMR6 SLC9D1
PLCB4 KLHL7 TIGAR PAWR MAGEA11 RDH12 TSNAX SSH2 BHLHE40 ZNF518A MEAK7 DNAAF6 PABPN1 CNOT4 TAF5 CKAP2 VAMP3 CYTL1 IL2RB GABPA MICAL3 C2orf15 ANKRD34B KYAT1 DDX47
ZNF185 SCP2 CLIP1 MACO1 ACBD3 CAVIN2 UQCC5 DEPDC5 AMPH TJP2 ZNF135 SLC2A2 ITGB8 TMEM33 TRPM8 STRIP2 TRAF5 DUS1L GBP6 SERPINE1 RELCH NKAPD1 PHACTR3 RFLNB ZNF665
NEU3 GTF3C5 GATC TGIF1 ENOX1 LANCL3 RAD52 CEP120 NFKBIE ACOX1 TMC7 IFNAR1 TRAPPC6B CHCHD6 SLAMF8 PCOLCE2 PCDHGA11 RBMXL2 NT5DC3 EPM2AIP1 PROX1 WEE1 TMED10 HNRNPDL MRPL19
MID1 CYP4F11 TFPI DCLK2 ATRNL1 DSC1 ZNF792 TRIQK ARHGAP20 TSHR ABCE1 ZNF483 CREBRF ZNF74 SERPINB4 DDAH1 CCDC89 CHRM2 SERPINB3 ARFIP1 MIR646HG SLC30A2 PLEKHG4 SLC17A8 HECTD1
ARHGAP29 ZNF274 RSBN1 HLA-DQA2 ZNF280C NR2C1 GABRA5 OLFM4 BPNT2 TULP4 ERMN SH3BGRL USP25 NEDD1 KIF3A ZC3H7A UBA2 MZT1 EFHD1 ACSL5 CCNDBP1 FAN1 PUS10 IL20RA KRR1
RAB5B PXDN CCN2 CNTNAP4 SDHD CNR1 IL22RA2 ATP7A SLC30A7 TLR7 SLC35D4 TLR5 CCNE1 STX7 MRO PTCHD1 RFX6 ATP11AUN CEP97 FCRL4 METTL8 SLC22A15 CLEC14A EPGN CHRM1
DCTN4 MFSD6 TCEAL1 DBX2 CXCL14 GDE1
